# GOBP_RESPONSE_TO_LIPID

Organism: Homo sapiens
Source: MSigDB 2026.2.Hs, GO biological process

response to lipid

Members (889):
ADAM9, PPM1E, LBP, CA3, STC1, ENO2, TLR2, IL18, MDM2, DNAAF4, HMGA2, AKR1C4, ADCY2, LILRB2, PER1, CAPN2, PLSCR4, YY1, SYK, FOSB, DDRGK1, F2R, AIFM1, OR51M1, DEFA1,
ADCY5, RPL27, MMP9, FASLG, ZNF703, FGFR2, MYD88, GPI, BMP7, HMGCS2, MBD3, UFM1, IL1RN, SASH1, IL18RAP, WNT5B, BMP6, OR51B5, PENK, DDX54, TCF21, PIK3CA, BCL2L11, PLPP1, VIM,
PPBP, SNAI2, NCF1, BRINP1, LCN2, NOTCH1, SLIT2, SOD2, CCL2, ABCG1, OR51A7, NEUROD1, HAVCR2, DAXX, GPX4, CTR9, CYP26A1, GBP2, XPO1, HADHB, HCN2, PELI1, CCR5, DEFB104B, AQP1,
ZNF35, GIPR, HSP90AA1, TICAM2, ACSL1, C1orf116, EGFR, RAMP3, MDK, AVP, ABCC8, UGT1A1, ANXA7, CYP1A1, SLIT3, TRAF6, NLRP7, TGFBR2, TRIP4, CNR2, FBXO3, MED1, SERPINE1, LANCL2, CNOT9,
PTPN11, PTPRC, LGALS9, PYCARD, UBE2L3, PLSCR3, UBA5, HAND2, CDK12, ZDHHC7, LATS1, OR51B6, GLDC, SIRT1, SLC7A5, CRY2, ESRRG, DSG1, PRPF8, MIR146A, ESRRB, PAQR8, FOXP1, ALPL, MALT1,
RNF6, TSPO, IL18BP, DEFA1B, TMF1, PHB1, ASS1, HOXA13, OR51Q1, HOXA10, CDKN2D, SRR, PTK2B, NODAL, PCNA, CCDC62, CNOT2, WBP2, SPHK2, EP300, UCN, IL36RN, GOT1, BRINP2, CASP1,
NCOR1, COL1A1, CYP19A1, PDK4, GNB1, TYR, DEFB104A, REN, GATA4, NR2E3, IL1A, CREB1, TBX1, OR51G2, MIR433, CYP7A1, STAT5B, PTAFR, MGST1, KL, TRIM63, EDN1, PAF1, ANKRD1, CITED1,
TLR4, WNK4, ACOD1, KAT5, CEBPB, RXRA, HDAC2, TGFB1, SMAD2, SH3RF1, CRY1, DUSP1, DGKQ, ABCA2, MAP4K1, CCNA2, MIMS2, RBBP7, LPAR1, TBX21, LACRT, AANAT, AQP3, ISL1, INSIG2,
OR51F2, OR51B4, HCK, CXCL10, PMEPA1, FFAR1, IL37, USP26, CTSH, TRIM5, KDM1A, GPX3, MGST2, GDAP1, LDLR, VPS11, CASP9, S100A14, ANKRD13C, MYB, SCN11A, ATP1A2, CXCL5, ATP5F1A, NFKBIZ,
FZD4, WNT3, HSD11B2, ARNT2, OR51C1, CCL19, PTGDR2, GATA2, FAM107A, FFAR2, RPS6KA3, CCL28, HSD17B2, SRARP, SREBF1, SSTR4, SCGB2A2, PCK1, DDX17, ANXA1, NCOR2, SSTR2, CES1, PF4V1, GPBAR1,
LTK, TNIP1, HTRA2, UCP2, GLB1, PTK7, ITGA2, LCOR, KLF9, IRS1, ITGAM, SPP1, WNT2, OVCA2, NR3C1, TDO2, TGFB3, ATP1A1, NCOA1, OR56A4, JUND, TAB2, LYN, OPRK1, CDON,
SIRPA, CAMP, IL36A, RARA, FCAR, OR51B2, LPL, KRAS, GBP3, SLC34A1, ZMIZ1, CSF3, CACTIN, DDX5, S100A8, ZBTB7A, TFRC, OR56A5, IRAK3, TRIM41, OR51D1, CPS1, SOX30, MIR128-1, NR1H3,
UGT1A4, MAP2K1, CARD8, IL10, AXIN2, ABCB4, GIT1, SBNO2, UGT1A7, PIAS2, ACER2, MIR182, RHOXF1, OR51I1, FZD7, MIR223, TNF, TNFRSF11A, GSK3A, GNG2, NUGGC, SMARCA4, CLOCK, SCGB1A1, CAD,
MBD2, CFLAR, ATM, CD180, JAK2, GABRB1, PDCD7, GFI1, NR2F2, SP100, NOS2, UFL1, KCNK4, UCP3, RET, WNT5A, PTH, CD68, OR51F1, E2F1, CYBA, PRKCE, GPLD1, PTGFR, IRAK2,
SELENOS, ALDH1A2, AKR1C2, TAT, MSTN, OR51T1, VCAM1, MIR96, STAP1, UGT1A5, TBX2, SELP, AR, OSBPL7, KANK2, MIR17, UBR5, RAC1, LEP, CD6, PID1, VPS54, NOS3, TLR9, IGFBP7,
PRKCA, ADCY1, MYOD1, UCN3, INSIG1, RGS9, GNAQ, TAC1, NOCT, MTDH, LRP6, IRAK1, LY96, CYP27B1, PSPH, CXCL8, CYP8B1, PDE4B, SOCS2, HSPA1B, STRA8, IL10RA, CD38, XRN1, GSTP1,
OR51E1, CXCL9, TGFBR3, ESRRA, IL6, HOXD13, BTG2, ATP1A3, TACR3, KCNK2, PALM3, CYP24A1, MIF, POSTN, OR51A2, PMVK, PRKD1, GHR, CD4, ARID5A, STC2, PRKCD, PAGR1, PKN1, LTF,
CD36, DYNAP, TIE1, MMP3, TNFRSF1A, IDH1, DDX18, HMGB2, TREM2, CSF2RB, ADCYAP1R1, PLAA, CTNNB1, MGARP, RORA, IFNAR1, IL12A, OXT, ARPC1B, YAP1, TMEM161A, DHH, OR51G1, RORC, AXL,
F7, NR2E1, ADAM17, DEFB118, CXCL13, OR51A4, GBP5, DRD2, HSPA1A, UGT1A10, ZC3H12A, NFKB1, MIR140, CASR, GATA6, NR1D1, FES, XBP1, ZNF683, SCARB1, RBP4, LIAS, NR3C2, FZD10, SNRNP70,
CD14, SCGB2A1, TP63, KCNK10, FOXA1, HNRNPD, S100A7, BCL10, TRIM6, STAT3, IL13, VDR, MAP2K3, ASCL1, SMO, TICAM1, PARP1, NQO1, GPR155, RHOA, MIR185, LY86, TNFRSF1B, TFPI, TLR6,
TRIM25, ASXL1, CNOT1, EPO, CALCOCO1, NEFL, GNAS, AKAP8, TAF1, ACR, S100B, NEDD4, RARG, NRIP1, HOXB13, BDKRB1, PCK2, PDCD4, PTGER1, PTPN22, PPARG, PPP1R9B, ADCY3, SCNN1D, BTK,
TESC, CASP7, KDM4C, SAFB, WNT8A, GATA1, UGT1A3, AKR1C1, PADI2, GHSR, SOX10, NKX3-1, CCL21, NTSR1, CCND1, CDK19, IRAK4, MBD1, VPS18, PDE3A, TRIM16, OR51H1, UBE3A, STXBP1, MMP2,
MIR224, ZFP36, OR56B1, KDM5D, SMAD3, MMP15, PPP5C, NLRP3, TIRAP, DEFA3, DGAT2, GRM5, CYBB, UGT1A8, FBP1, IGFBP2, MAPK14, POR, REST, SMAD6, IL36G, MT-ND3, UFSP2, MYOG, MIR21,
FECH, KMO, ABCA1, FGF10, DEFB114, MICB, GNAI1, CDO1, CBL, IL1B, TADA3, GHRHR, CSN1S1, PPARGC1B, PRMT2, ANKK1, IL38, CFTR, ILDR1, NR4A1, CX3CR1, CALR, UPF1, SCNN1B, AREG,
LILRA2, MEIOSIN, HEYL, FER, PLN, RAP1A, YWHAH, SPI1, CASP8, LOXL1, TBXA2R, NFE2L1, TRIM68, ELK1, IL24, PTGER2, MIR125B1, HSPA8, CLDN1, JUNB, PAX2, MN1, INHBA, CA9, WNT7A,
ERBIN, BCHE, SCNN1A, ADCY6, CAV1, HNRNPU, ALAS1, ALAD, FOS, PPARD, JUN, PARK7, FLT3, PRDX3, GH1, NOD2, WNT9A, CCR7, SOX9, HDAC6, LBH, OR51L1, GCH1, INHBB, WNT7B,
WNT10B, TRERF1, TCF7L2, SAFB2, SRD5A2, BRCA1, B2M, NCOA3, EFNB2, PTGDR, ADTRP, FIS1, PLCB1, CXCL6, FFAR3, WNT11, HMGB1, SLPI, PHEX, TGFBR1, TGFB2, PAK1, TNIP3, CCNB1, CARD17P,
OR56B4, BGLAP, CARTPT, MPO, WNT3A, NFKBIB, IL23R, SIGIRR, EDNRB, DIO2, MAPKAPK3, OR51I2, CASP3, HTR5A, EPHB2, WNT9B, SERPINF1, SCIMP, GRIA1, BRINP3, PTCH1, HOXA9, LILRB1, IHH, ESR2,
CRHBP, SSTR5, LOX, UGT1A6, SMARCD1, TLR1, MAPKAPK2, RXRG, CARD16, IL18R1, TFAP4, KLF4, WNT6, PAQR7, SLC22A4, PDX1, SFRP1, IGF2R, BPI, CHMP5, AVPR1A, ABL2, XIAP, HOXA11, NR1H4,
PTPRU, IRGM, NFKB2, CRYAB, SLC5A5, SLC6A4, DAG1, DAB2, CCL27, FOXO3, MIR187, PF4, SELE, MAPK8, GBA1, TBXAS1, MBD4, OR56B2, PDK3, NR4A3, ABCA3, EEF2, ZNF366, BMAL1, PIM3,
USP8, HES1, PLCG2, TNFAIP3, LTA, PRKN, ABHD2, POU4F2, DNMT3A, PABPN1, CAT, KMT2D, LDOC1, IL22, OR51V1, SRC, FOXH1, CLDN4, CEBPE, FABP3, GNRH1, NCOA4, RXRB, AGL, TACR1,
MIR20A, HNRNPA0, ESR1, ZFP36L2, CSF2, CPT1A, NFKBIL1, CYP26B1, SHPK, LRAT, DAB2IP, EGLN2, THBS1, RBFOX2, OR51E2, POU4F1, ADCY8, EZH2, EFCAB6, PPARA, ERRFI1, NKX2-2, PTPN6, FOXO1, GPX1,
AKAP12, UCP1, NDUFA13, TWF2, RWDD1, FOXP3, CARD9, KIF18A, ADAMTS13, STK39, HPGD, VPS4B, CARM1, STRN3, PTK6, MIR766, MIR342, MAP1B, CALM3, PGRMC2, AKR1C3, LMO3, FGF23, RUVBL2, MIR92A1,
TNFSF4, SNW1, CTSG, SLC12A3, LCAT, APOA4, WNT8B, AHR, CD200, NR0B1, ZNF764, SRD5A1, NASP, CD55, OSR1, RELA, KDM3A, ZFP36L1, RORB, CALCR, TXNIP, CCL3, SLC11A1, PGR, MEF2C,
CDC73, LRP8, SNCA, OR56A1, CAV3, ADAM15, EPHA3, ATP4B, HDAC5, GSK3B, TPCN2, CPN1, CX3CL1, OTUD5, MIR142, IL36B, TRIB1, SLC39A9, SST, URI1, UGT1A9, CST11, NR2C1, MMP8, SCNN1G,
PTGDS, PTGER4, MLC1, FMO1, TNIP2, RNF14, PIM1, NOS1, ENDOG, GPER1, H2AZ1, HDAC1, SSTR1, OR56A3

Exact source: GO:0033993
